Organism: Drosophila melanogaster
Source: FlyBase gene groups

Members (86):
abs BCAS2 Brr2 Bx42 c12.1 cactin Cdc2rk Cdc5 CG10324 CG10907 CG11777 CG11839 CG11964 CG12259 CG12343 CG12818 CG13625 CG14641 CG15432 CG15525 CG16865 CG16890 CG17168 CG31368 CG3436
CG3511 CG4849 CG4935 CG5808 CG5986 CG6015 CG6179 CG7483 CG7974 CG9667 crn cyp33 Cypl Es2 fand Hsc70-1 l(1)10Bb l(2)37Cb mago mdlc ncm noi pea Phf5a Prp19
Prp8 Sf3a1 Sf3a2 Sf3b1 Sf3b2 Sf3b3 Sf3b5 Sf3b6 Slu7 SmB SmD1 SmD2 SmD3 SmE SmF snRNA:U2:14B snRNA:U2:34ABa snRNA:U2:34ABb snRNA:U2:34ABc snRNA:U2:38ABa snRNA:U2:38ABb snRNA:U5:14B snRNA:U5:23D snRNA:U5:34A snRNA:U5:35D
snRNA:U5:38ABa snRNA:U5:38ABb snRNA:U5:63BC snRNA:U6:96Aa snRNA:U6:96Ab snRNA:U6:96Ac SNRPG Spx Tango4 tsu U2A

Gene group: Spliceosome complex p (SLP-C-P)
Identifier: FBgg0000569
Parent terms: subgroup of Spliceosome complex intermediates (SPL-INT)
